Pias1 (protein inhibitor of activated STAT 1)
Mus musculus, TFLink, small- and large-scale evidence

Targets (1):
Nkx2-2
